# regulation of cell communication

Organism: Mus musculus
Source: miEAA, miRPathDB GO Biological process mature

microRNAs (9):
mmu-miR-133b-3p, mmu-miR-135b-5p, mmu-miR-186-5p, mmu-miR-1a-3p, mmu-miR-206-3p, mmu-miR-3073a-3p, mmu-miR-466b-5p, mmu-miR-466c-5p, mmu-miR-466o-5p
